GO term: determination of intestine left/right asymmetry
Species: Danio rerio
Database: Gene Ontology annotations
Description: Determination of the asymmetric location of the intestine loops with respect to the left and right halves of the organism.
Identifier: GO:0071908
Parent terms: is a determination of digestive tract left/right asymmetry
Aspect: biological process
Evidence codes: IMP mutant phenotype

Genes annotated directly (3):
- cc2d1a (coiled-coil and C2 domain containing 1A): acts upstream of or within, IMP PMID:33196317
- hand2 (heart and neural crest derivatives expressed 2): acts upstream of or within, IMP PMID:20627079
- ikzf5 (IKAROS family zinc finger 5): acts upstream of or within, IMP PMID:23499657
